Organism: Homo sapiens
Source: miEAA, NPInter precursor

microRNAs (3):
hsa-mir-206, hsa-mir-320a, hsa-mir-421

microRNA set: MTRR
